Organism: Homo sapiens
Source: HGNC gene groups

Members (3):
- VDAC1
- VDAC2
- VDAC3

Gene group: Voltage dependent anion channels (VDAC)
Voltage-dependent anion channels are a class of porin ion channel located on the outer mitochondrial membrane. There is debate as to whether or not this channel is expressed in the cell surface membrane.   This major protein of the outer mitochondrial membrane of eukaryotes forms a voltage-dependent anion-selective channel (VDAC) that behaves as a general diffusion pore for small hydrophilic molecules. The channel adopts an open conformation at low or zero membrane potential and a closed conformation at potentials above 30-40 mV. VDAC facilitates the exchange of ions and molecules between mitochondria and cytosol and is regulated by the interactions with other proteins and small molecules.
Identifier: HGNC group 306
Parent terms: subgroup of Porins
